# Infertility Male

Organism: Homo sapiens
Source: miEAA, miRWalk Diseases mature

microRNAs (1):
hsa-miR-383-5p
